Organism: Drosophila melanogaster
Source: FlyEnrichr library GO Cellular Component 2018
Set type: genes annotated to a Gene Ontology cellular component

Genes (9):
- trp (transient receptor potential)
- trpl (transient receptor potential-like)
- inaC (inactivation no afterpotential C)
- ninaC (neither inactivation nor afterpotential C)
- ninaE (neither inactivation nor afterpotential E)
- inaD (inactivation no afterpotential D)
- Galphaq (G protein alpha subunit q)
- inaF-B (inaF-B)
- norpA (no receptor potential A)

Gene set: inaD signaling complex (GO:0016027)
